Organism: Homo sapiens
Source: Human Phenotype Ontology gene annotations

Genes with this phenotype in their diseases (8):
- ACAD8 (acyl-CoA dehydrogenase family member 8): Isobutyryl-CoA dehydrogenase deficiency (ORPHA:79159, frequent)
- ACAD9 (acyl-CoA dehydrogenase family member 9): Acyl-CoA dehydrogenase 9 deficiency (ORPHA:99901, frequent)
- ACADS (acyl-CoA dehydrogenase short chain): Short chain acyl-CoA dehydrogenase deficiency (ORPHA:26792, frequent)
- CPT2 (carnitine palmitoyltransferase 2): Carnitine palmitoyl transferase II deficiency, myopathic form (ORPHA:228302, frequent); Carnitine palmitoyl transferase II deficiency, severe infantile form (ORPHA:228305, frequent); Carnitine palmitoyl transferase II deficiency, neonatal form (ORPHA:228308, very frequent)
- HADHA (hydroxyacyl-CoA dehydrogenase trifunctional multienzyme complex subunit alpha): mitochondrial trifunctional protein deficiency 1 (OMIM:609015, 12/12)
- SLC25A20 (solute carrier family 25 member 20): Carnitine-acylcarnitine translocase deficiency (ORPHA:159, very frequent)
- SLC52A1 (solute carrier family 52 member 1): ariboflavinosis (OMIM:615026, 1/1)
- TANGO2 (transport and golgi organization 2 homolog): recurrent metabolic encephalomyopathic crises-rhabdomyolysis-cardiac arrhythmia-intellectual disability syndrome (OMIM:616878); Recurrent metabolic encephalomyopathic crises-rhabdomyolysis-cardiac arrhythmia-intellectual disability syndrome (ORPHA:480864, occasional)

Genes in whose patients this phenotype was looked for and not seen (1):
- LYRM7 (LYR motif containing 7): mitochondrial complex III deficiency nuclear type 8 (OMIM:615838, 0/3)

Further genes annotated to more specific terms (12):
- ABCD4 (ATP binding cassette subfamily D member 4)
- ACADSB (acyl-CoA dehydrogenase short/branched chain)
- COX16 (cytochrome c oxidase assembly factor COX16)
- ETHE1 (ETHE1 persulfide dioxygenase)
- GCDH (glutaryl-CoA dehydrogenase)
- IVD (isovaleryl-CoA dehydrogenase)
- LMBRD1 (LMBR1 domain containing 1)
- MCCC1 (methylcrotonyl-CoA carboxylase subunit 1)
- MCEE (methylmalonyl-CoA epimerase)
- MMAB (metabolism of cobalamin associated B)
- MMACHC (metabolism of cobalamin associated C)
- NADK2 (NAD kinase 2, mitochondrial)

Phenotype: Elevated circulating fatty acylcarnitine concentration
The concentration of fatty acylcarnitine in the blood circulation is above the upper limit of normal.
Identifier: HP:0045045
Synonyms: Elevated fatty acylcarnitine concentration; Elevated fatty acylcarnitine level; Elevated fatty acylcarnitine level in blood; Elevated plasma acylcarnitine levels; Increased fatty acylcarnitine concentration; Increased fatty acylcarnitine level
Parent terms: is a Abnormal circulating fatty acylcarnitine concentration
Child terms with annotated genes: Elevated circulating short-chain acylcarnitine concentration (8); Elevated circulating medium-chain acylcarnitine concentration (2); Elevated circulating long-chain acylcarnitine concentration (5)
